# Abd-B (Abdominal B)

Organism: Drosophila melanogaster
Source: TransmiR v3, ChIP-seq

Level 1: binding at a predicted promoter (84):
dme-mir-4942 dme-mir-312 dme-mir-12 dme-mir-992 dme-mir-10404 dme-mir-970 dme-mir-184 dme-mir-9371 dme-mir-2535b dme-mir-2492 dme-mir-9c dme-mir-11182 dme-mir-9377 dme-mir-4954 dme-mir-2498 dme-mir-991 dme-mir-4951 dme-mir-9373 dme-mir-4911 dme-mir-92b dme-mir-3644 dme-mir-92a dme-mir-4962 dme-mir-2494 dme-mir-4913
dme-mir-276a dme-mir-2281 dme-mir-4972 dme-mir-311 dme-mir-282 dme-mir-9382 dme-mir-4977 dme-mir-4978 dme-mir-2b-1 dme-mir-9388 dme-mir-4949 dme-bantam dme-mir-13b-2 dme-mir-375 dme-mir-33 dme-mir-986 dme-mir-313 dme-mir-4958 dme-mir-4945 dme-mir-9374 dme-mir-1007 dme-mir-279 dme-mir-306 dme-mir-10 dme-mir-4914
dme-mir-308 dme-mir-4953 dme-mir-310 dme-mir-987 dme-mir-2282 dme-mir-967 dme-mir-4981 dme-mir-7 dme-mir-1013 dme-mir-929 dme-mir-996 dme-mir-9b dme-mir-2496 dme-mir-79 dme-mir-31a dme-mir-4940 dme-mir-304 dme-mir-4944 dme-mir-9384 dme-mir-283 dme-mir-14 dme-mir-4943 dme-mir-8 dme-mir-995 dme-mir-2497
dme-mir-1005 dme-mir-2491 dme-mir-2283 dme-mir-2493 dme-mir-4955 dme-mir-3641 dme-mir-4968 dme-mir-4957 dme-mir-9372
